# RP11-557C18.3

Organism: Homo sapiens
Source: miEAA, NPInter mature

microRNAs (38):
- hsa-miR-494-3p
- hsa-miR-362-5p
- hsa-miR-329-3p
- hsa-miR-876-5p
- hsa-miR-199a-5p
- hsa-miR-3129-5p
- hsa-miR-361-3p
- hsa-miR-320b
- hsa-miR-27b-3p
- hsa-miR-423-5p
- hsa-miR-181b-3p
- hsa-miR-655-3p
- hsa-miR-199b-5p
- hsa-miR-3184-3p
- hsa-miR-132-3p
- hsa-miR-1251-5p
- hsa-miR-429
- hsa-miR-138-2-3p
- hsa-miR-330-3p
- hsa-miR-196b-3p
- hsa-miR-9-5p
- hsa-miR-133b
- hsa-miR-486-3p
- hsa-miR-4262
- hsa-miR-493-5p
- hsa-miR-212-5p
- hsa-miR-4429
- hsa-miR-371a-3p
- hsa-miR-339-5p
- hsa-miR-136-3p
- hsa-miR-200c-3p
- hsa-miR-200b-5p
- hsa-miR-10a-3p
- hsa-miR-221-3p
- hsa-miR-6835-3p
- hsa-miR-3167
- hsa-miR-532-3p
- hsa-miR-433-3p
